GO term: phosphoribosylglycinamide formyltransferase activity
Species: Bos taurus
Database: Gene Ontology annotations
Description: Catalysis of the reaction: 10-formyltetrahydrofolate + N1-(5-phospho-D-ribosyl)glycinamide = tetrahydrofolate + N2-formyl-N1-(5-phospho-D-ribosyl)glycinamide.
Identifier: GO:0004644
Parent terms: is a hydroxymethyl-, formyl- and related transferase activity
Aspect: molecular function
Evidence codes: IEA electronic annotation; ISS sequence or structural similarity

Genes annotated directly (1):
- GART (phosphoribosylglycinamide formyltransferase, phosphoribosylglycinamide synthetase, phosphoribosylaminoimidazole synthetase): enables, IEA; ISS
